GO term: histone H3K23ac reader activity
Species: Bos taurus
Database: Gene Ontology annotations
Description: A histone reader that recognizes a histone H3 acetylated at lysine 23.
Identifier: GO:0140118
Parent terms: is a histone H3 reader activity
Aspect: molecular function
Evidence codes: IEA electronic annotation

Genes annotated directly (1):
- TRIM24 (tripartite motif containing 24): enables, IEA
